Disease: nephronophthisis 12
Species: Caenorhabditis elegans
Database: Alliance of Genome Resources disease annotations
Description: A nephronophthisis that has material basis in homozygous or compound heterozygous mutation in the TTC21B gene on chromosome 2q24.
Identifier: DOID:0111119
Synonyms: NPHP12
Parent terms: is a Joubert syndrome; is a nephronophthisis
Evidence codes: IEA electronic annotation

Associated genes (1):
- ift-139 (Tetratricopeptide repeat protein 21 homolog): implicated via orthology, IEA based on TTC21B (Hsa)
